# Corneal Perforation

Organism: Homo sapiens
Source: Rat Genome Database disease ontology annotations
Evidence codes: ISO sequence orthology

A puncture or hole through the CORNEAL STROMA resulting from various diseases or trauma.

Genes annotated directly (1):
- IFNG (interferon gamma): ISO PMID:15832292

Identifier: DOID:9006941
Synonyms: Corneal Perforations
Parent terms: is a Corneal Injuries
